# GBP2

Organism: Homo sapiens
Source: miEAA, NPInter mature

microRNAs (27):
- hsa-miR-338-3p
- hsa-miR-920
- hsa-miR-3065-3p
- hsa-miR-425-3p
- hsa-miR-30a-3p
- hsa-miR-449a
- hsa-miR-433-3p
- hsa-miR-507
- hsa-miR-302c-3p
- hsa-miR-302b-3p
- hsa-miR-514a-3p
- hsa-miR-302a-3p
- hsa-miR-3175
- hsa-miR-514b-3p
- hsa-miR-4300
- hsa-miR-302d-3p
- hsa-miR-30e-3p
- hsa-miR-3150a-3p
- hsa-miR-34a-3p
- hsa-miR-30b-3p
- hsa-miR-146a-3p
- hsa-miR-183-3p
- hsa-miR-449b-3p
- hsa-miR-30c-1-3p
- hsa-miR-126-3p
- hsa-miR-34c-3p
- hsa-miR-30d-3p
